generalized severe epidermolysis bullosa simplex 1A
Homo sapiens, Alliance of Genome Resources disease annotations

An epidermolysis bullosa simplex characterized by generalized non-scarring skin blistering that often occurs in clusters, progressive hyperkeratosis of the palms and soles, clumping of keratin filaments in basal epidermal cells and that has material basis in mutation in the Keratin 14 (KRT14) gene on chromosome 17q21 either the KRT5 or KRT14 genes. This is the most severe of the epidermolysis bullosa simplex types and may result in neonatal or infant lethality in some cases.

Identifier: DOID:0060735
Synonyms: EBS1A; EBS-DM; EBSDM; EBS-gen sev; epidermolysis bullosa herpetiformis Dowling-Meara; epidermolysis bullosa herpetiformis Dowling-Meara type
Parent terms: is a autosomal dominant disease; is a epidermolysis bullosa simplex
Evidence codes: IAGP association of genotype and phenotype; IEA electronic annotation

Associated genes (2):
- KRT5 (keratin 5): implicated via orthology, IEA based on Krt5 (Mmu)
- KRT14 (keratin 14): implicated via orthology, IEA based on Krt14 (Mmu) | implicated, IAGP
